Increased Triglyceride Level MP:0005317
Mus musculus, Enrichr library MGI Mammalian Phenotype Level 4 2024

Set type: genes associated with a phenotype
Resource: http://www.informatics.jax.org/

Genes (23):
Abcg1 Abhd5 Adcy10 Apoe Bhmt C3 Cav1 Eci1 Esrra Fabp3 Galnt2 Gk5 Lipe Lmna Lpin1 Lpl Nmu Nqo1 Pde3b Pnpla1 Pnpla2 Xdh Tm6sf2
